Organism: Drosophila melanogaster
Source: FlyEnrichr library GO Biological Process GeneRIF Predicted zscore
Set type: genes predicted for the term from their co-expression with genes already linked to it

Genes (42):
Acn, AGO1, aPKC, bves, Cap-H2, Cip4, comm, CtBP, DIP2, EcR, elav, emc, Eph, Fak, fra, InR, jing, kug, kuz, msl-2, nkd, Nrg, PlexB, pod1, Psi,
robo1, robo2, S, S6kII, sd, Sema1a, SoxN, spen, tara, TBPH, Toll-6, Traf4, unc-5, vn, wnd, Wnt5, zfh2

Gene list: mesodermal cell migration (GO:0008078)
